Organism: Homo sapiens
Source: Enrichr library SILAC Phosphoproteomics
Set type: proteins whose phosphorylation changes after a perturbation
Resource: http://amp.pharm.mssm.edu/lib/keacommandline.jsp

Genes (56):
- LAT (linker for activation of T cells)
- RCC2 (regulator of chromosome condensation 2)
- FER (FER tyrosine kinase)
- DOK2 (docking protein 2)
- STAM2 (signal transducing adaptor molecule 2)
- DRF1
- PECAM1 (platelet and endothelial cell adhesion molecule 1)
- CD3D (CD3 delta subunit of T-cell receptor complex)
- PIK3CB (phosphatidylinositol-4,5-bisphosphate 3-kinase catalytic subunit beta)
- ARHGAP35 (Rho GTPase activating protein 35)
- DOK1 (docking protein 1)
- ANXA2 (annexin A2)
- ITK (IL2 inducible T cell kinase)
- PAG
- ITSN2 (intersectin 2)
- GSK3B (glycogen synthase kinase 3 beta)
- ACLY (ATP citrate lyase)
- MAPK3 (mitogen-activated protein kinase 3)
- CDK5 (cyclin dependent kinase 5)
- G6PD (glucose-6-phosphate dehydrogenase)
- DYRK1B (dual specificity tyrosine phosphorylation regulated kinase 1B)
- HSPA14 (heat shock protein family A (Hsp70) member 14)
- ZAP70 (zeta chain of T cell receptor associated protein kinase 70)
- SLAMF6 (SLAM family member 6)
- EEF1A1 (eukaryotic translation elongation factor 1 alpha 1)
- CD84 (CD84 molecule)
- CALM1 (calmodulin 1)
- CD5 (CD5 molecule)
- PLCG2 (phospholipase C gamma 2)
- C9orf78 (chromosome 9 open reading frame 78)
- HNRNPU (heterogeneous nuclear ribonucleoprotein U)
- MSL2 (MSL complex subunit 2)
- TUBB (tubulin beta class I)
- PTPRA (protein tyrosine phosphatase receptor type A)
- WDR1 (WD repeat domain 1)
- UBASH3B (ubiquitin associated and SH3 domain containing B)
- ATP1A1 (ATPase Na+/K+ transporting subunit alpha 1)
- ATP1A3 (ATPase Na+/K+ transporting subunit alpha 3)
- PLCG1 (phospholipase C gamma 1)
- LDHA (lactate dehydrogenase A)
- CD247 (CD247 molecule)
- CDK1 (cyclin dependent kinase 1)
- PRP4K (pre-mRNA processing factor kinase PRP4K)
- LPXN (leupaxin)
- CD3E (CD3 epsilon subunit of T-cell receptor complex)
- HSPC091
- SIT1 (signaling threshold regulating transmembrane adaptor 1)
- CBL (Cbl proto-oncogene)
- LNPEP (leucyl and cystinyl aminopeptidase)
- PARD3 (par-3 family cell polarity regulator)
- FLNB (filamin B)
- H2BC21 (H2B clustered histone 21)
- PHLDB3 (pleckstrin homology like domain family B member 3)
- ADAM9 (ADAM metallopeptidase domain 9)
- H4C16 (H4 histone 16)
- BDH1 (3-hydroxybutyrate dehydrogenase 1)

Gene set: down 10min cross-link ZAP-70 null vs reconstituted Jurkat (Human) [19605366]
Study: PMID:19605366
